ATF5 (activating transcription factor 5)
Homo sapiens, ChEA3 tissue library, fibroblast

Content: genes co-expressed with the factor in samples of this tissue

Co-expressed genes (300):
MXRA7, NDST1, CCDC80, NFE2L1, WIZ, PACS1, CTIF, MLLT1, GRINA, LRP10, GLIS2, AC138969.4, LAMP1, NFIX, ADM2, ADAMTS10, ITGA11, JDP2, HSPG2, RARA, BGN, ZFAND3, TNS1, TIMP2, AP2A2,
ARHGEF2, THBS3, SLIT3, MGAT4B, CUEDC1, PEA15, PLBD2, CTDNEP1, MFAP5, CTDSP1, METRNL, WDTC1, TRIM8, DVL3, TFE3, SIRPA, UBXN6, MMP2, CDC42EP1, LRP1, SKI, LTBP3, NUCB1, CNOT12, TESK1,
PPP1R18, CAMTA2, COL16A1, PAPPA2, PXDC1, UBE2Z, SLC9A1, EHBP1L1, SNX33, MLXIP, ABCA2, HDAC7, CTSZ, ATN1, CD99L2, USF2, TNRC18, KCTD11, SRC, C1QTNF5, PLXND1, PPDPF, SLC38A10, PRKACA, SLC6A9,
LTBP2, TBC1D2B, CHPF, TMEM250, GAA, SORBS3, NPIPA1, TLE5, EFEMP1, AKT1S1, NATD1, TXNDC5, BCL9L, MAST2, COL1A1, POFUT2, FBRS, ZMIZ2, SMPD1, RBCK1, MAN2B2, AP2A1, ABL1, CLSTN1, SPOCK1,
ENG, CERCAM, GNA11, CLCN7, NAGLU, RIPOR1, VEGFB, PLEKHM2, PIP5K1C, C6orf89, NFASC, ALDH1L2, HOXC6, TBC1D9B, CSF1, SORCS2, PML, RAB11FIP3, MRC2, CDC42BPB, CYB5R3, RAB5C, PGRMC2, ERF, MARK4,
MAPKAPK2, DNAJB2, RP11-1212A22.1, HOXC8, TGFB1, SYDE1, GDPD5, KIRREL1, GNB2, SELENON, FNDC1, RPS6KA2, CD81, ZBTB47, ATP8B2, CIC, LAMB2, MYL9, ZDHHC8, ZNF865, RPL28, TRIM25, RXRA, PPP1R12C, WASF2,
RFNG, PLXNA1, PTX3, MAP7D1, TNFRSF1A, SLC1A5, RAB3IL1, MMP14, BACE1, GNAI2, ADCY7, NLGN2, MAPK3, GNA12, SCAMP4, LENG8, FKBP10, SCAF1, TMEM240, ERGIC1, TPRG1L, TSC22D4, ZNF358, NRBP2, STAT6,
RAB35, MINK1, RIN3, KRT7, NCKAP5L, CD151, PLXNB2, TEX261, GPR107, ATF6B, FN1, DLST, CREG1, RAB11FIP5, BAHCC1, STIM1, MGAT1, MARVELD1, RING1, LMF2, NCOR2, RUSC2, SLC2A4RG, MEDAG, OSMR,
MAP3K3, SERPINH1, EPHX1, VEGFA, USP35, RETSAT, SLC66A2, EML3, TMEM127, SLC4A2, TRAF7, CEP170B, PCK2, MEF2D, RXRB, ZNF777, TNFSF12, INF2, LOXL1, ITGB5, MAN1B1, ITGBL1, THBS2, SLC1A4, ISLR,
MGRN1, PIGZ, PCGF2, CTDSP2, UNC5B, DEPTOR, ADAM12, LRP5, MAFG, SDF4, SYVN1, FBLN2, MYO1C, MDGA1, KDELR1, CMAHP, GTPBP2, MICALL1, PGAP6, B4GALT2, FURIN, IRAK1, VASN, PIEZO1, PTMS,
NPEPL1, CIZ1, FOXP4, STX5, PPP1R9B, ORMDL3, MEGF8, TLN1, COL5A1, SLC41A1, ARHGDIA, BTBD2, SAMD4B, ABCA8, GSK3A, HSPB6, SBNO2, DLGAP4, ADGRA2, ABR, ISY1-RAB43, P4HB, CALCOCO1, HNRNPUL2-BSCL2, PPARD,
ULK1, MYO1E, CNTNAP1, TBKBP1, GIPC1, CMIP, FYN, ZDHHC5, SLC22A23, ANKRD52, KLF16, ANAPC2, MN1, COL6A1, PABPC4, FBN1, TNS2, GPR137, HEG1, RNF187, ARHGEF25, ABHD17A, MAP4, VDR, SUPT6H
